Organism: Sus scrofa
Source: Gene Ontology annotations
Aspect: biological process
Evidence codes: IEA electronic annotation

Genes annotated directly (3):
- PELI1 (pellino E3 ubiquitin protein ligase 1): involved in, IEA
- PELI3 (pellino E3 ubiquitin protein ligase family member 3): involved in, IEA
- PELI2 (pellino E3 ubiquitin protein ligase family member 2): involved in, IEA

Further genes annotated to more specific terms (2):
- NLRP12 (NLR family pyrin domain containing 12)
- SIGIRR (single Ig and TIR domain containing)

GO term: regulation of Toll signaling pathway
Any process that modulates the frequency, rate or extent of the Tl signaling pathway.
Identifier: GO:0008592
Synonyms: regulation of Tl signaling pathway; regulation of Tl signalling pathway; regulation of Toll signalling pathway
Parent terms: is a regulation of signal transduction
Regulates: regulates Toll signaling pathway
Child terms with annotated genes: negative regulation of Toll signaling pathway (2)
